Organism: Homo sapiens
Source: Harmonizome dataset GO Molecular Function Annotations
Set type: molecular function
Association: gene-molecular function associations from curated gene annotations
Measurement: association by literature curation

Genes (13):
HDAC1 HDAC10 HDAC11 HDAC2 HDAC3 HDAC4 HDAC5 HDAC6 HDAC7 HDAC8 HDAC9 SIRT1 SIRT6

Gene set: nad-dependent histone deacetylase activity (h3-k9 specific)
Catalysis of the reaction: histone H3 N6-acetyl-L-lysine (position 9) + H2O = histone H3 L-lysine (position 9) + acetate. This reaction requires the presence of NAD, and represents the removal of an acetyl group from lysine at position 9 of the histone H3 protein. (Gene Ontology, GO_0046969)
Link: http://amigo.geneontology.org/amigo/term/GO:0046969
